microRNA: hsa-miR-513a-5p
Species: Homo sapiens
Database: ENCORI (starBase), predicted sites supported by Argonaute CLIP-seq

Targets (2455):
AAGAB, AAK1, ABCA1, ABCB10, ABCC5, ABCD3, ABHD10, ABHD17B, ABHD17C, ABHD2, ABHD5, ABHD6, ABI2, ABITRAM, ABL1, ABL2, ABLIM1, AC008581.2, AC012254.2, AC013477.1, AC013489.1, AC015813.2, AC022414.1, AC046185.1, AC048338.1,
AC048338.2, AC068547.1, AC068580.4, AC091167.2, AC092073.1, AC093512.2, AC112128.1, AC231657.3, AC244197.3, AC253536.7, ACAA2, ACAP2, ACER2, ACER3, ACLY, ACSL3, ACTA2, ACTR1A, ACTR2, ACTR3, ACVR1, ACVR2A, ACVR2B, ADAM17, ADAM19,
ADAM9, ADAMTS12, ADAMTSL1, ADAR, ADARB1, ADAT2, ADCY1, ADCY2, ADCY6, ADD1, ADD3, ADGRL2, ADGRL4, ADNP, ADO, ADORA2B, AEBP2, AEN, AFAP1, AFF1, AFF4, AGAP1, AGAP3, AGFG1, AGGF1,
AGO2, AGPAT3, AGPS, AGRN, AGTPBP1, AHCTF1, AHSG, AIDA, AIMP2, AK2, AK4, AKAP1, AKAP11, AKAP13, AKAP6, AKIRIN1, AKIRIN2, AKR7A2, AKT2, AKT3, AL138752.2, AL139300.1, AL359736.1, AL365205.1, ALB,
ALCAM, ALDH3A2, ALDH4A1, ALDH5A1, ALDH9A1, ALDOA, ALG10B, ALG8, ALG9, ALPK3, AMD1, AMMECR1, AMOTL1, AMOTL2, ANGEL2, ANKIB1, ANKRD12, ANKRD17, ANKRD40, ANKRD46, ANKRD52, ANKS1A, ANLN, ANOS1, ANP32B,
ANTXR2, ANXA2, AP001931.2, AP1G1, AP1S2, AP2B1, AP2M1, AP3D1, AP3M1, APAF1, APC, APCDD1, API5, APLN, APMAP, APOL6, APOO, APOOL, APPBP2, AR, ARF3, ARF6, ARFGAP2, ARFGEF1, ARFGEF2,
ARFGEF3, ARFRP1, ARHGAP12, ARHGAP19, ARHGAP26, ARHGAP32, ARHGAP5, ARHGEF11, ARHGEF12, ARHGEF18, ARHGEF39, ARHGEF7, ARID1B, ARID5B, ARIH2, ARK2C, ARK2N, ARL4C, ARL4D, ARL5A, ARL5B, ARL6IP1, ARMC8, ARMCX2, ARNT2,
ARPC4, ARPIN, ARPP19, ARRDC4, ARSJ, ASAH1, ASAP1, ASB7, ASH2L, ASIC1, ASIC2, ASPH, ATAD2B, ATAD3A, ATAD3B, ATF3, ATF6, ATG2A, ATL2, ATP11A, ATP11C, ATP13A3, ATP1A2, ATP2A2, ATP2B1,
ATP5MC3, ATP5MJ, ATP6AP1, ATP6AP2, ATP6V0A1, ATP6V0D1, ATP6V1A, ATP6V1E1, ATP9A, ATRN, ATRX, ATXN1, ATXN10, ATXN2L, ATXN7, B4GALT3, B4GALT5, B4GALT6, BACE1, BAG2, BAG4, BAX, BBC3, BBX, BCAS3,
BCL2L1, BCL2L11, BCL3, BCL7A, BCL7B, BCLAF1, BCOR, BCORL1, BEND3, BET1L, BEX3, BHLHE40, BICC1, BICRA, BID, BIRC5, BLCAP, BLOC1S5, BLOC1S5-TXNDC5, BLOC1S6, BLTP1, BLTP3A, BMI1, BMP1, BMP2K,
BMPR2, BMS1, BNIP2, BNIP3, BNIP3L, BOD1L1, BORA, BRCC3, BRD1, BRD8, BRI3BP, BRK1, BRPF3, BRSK2, BRWD1, BRWD3, BSCL2, BTBD2, BTG1, BTG2, BTRC, BUB3, BX470111.1, C11orf58, C14orf132,
C18orf21, C19orf25, C19orf47, C1D, C1GALT1, C1orf198, C1orf21, C1orf52, C1R, C1RL, C22orf39, C2CD2, C2CD2L, C2orf72, C3orf52, C5orf22, C6orf120, C6orf89, CABLES2, CACFD1, CACNA2D1, CACUL1, CACYBP, CALB2, CALCOCO1,
CALCRL, CALD1, CALM3, CALR, CALU, CAMK2A, CAMK2D, CAMK4, CAMTA2, CAND1, CANT1, CANX, CAP1, CAPN15, CAPN7, CAPRIN2, CAPZA1, CARD8, CARF, CARM1, CASD1, CASP2, CAV1, CAVIN2, CBFA2T3,
CBFB, CBL, CBLB, CBX1, CBX2, CBX5, CCDC117, CCDC137, CCDC149, CCDC47, CCDC50, CCDC59, CCDC82, CCDC85A, CCDC88C, CCL22, CCN1, CCNA2, CCND1, CCND2, CCNG1, CCNI, CCNJ, CCNK, CCNL2,
CCNT1, CCNT2, CCT5, CD276, CD2AP, CD44, CD55, CD59, CD83, CD93, CD99L2, CDC14B, CDC25A, CDC25B, CDC42, CDC42BPB, CDC42EP3, CDC50A, CDH11, CDH13, CDH24, CDIP1, CDK12, CDK14, CDK18,
CDK5R1, CDK5RAP2, CDK6, CDK8, CDON, CDR2, CDR2L, CDS1, CDS2, CDYL, CELF1, CELF2, CELSR2, CEMIP, CEMIP2, CENPM, CENPQ, CEP192, CEP85L, CEPT1, CERS6, CERT1, CFL2, CFLAR, CGN,
CHD1, CHD7, CHDH, CHERP, CHKA, CHLSN, CHML, CHRAC1, CHST2, CIAO1, CIAPIN1, CIC, CILK1, CIRBP, CISH, CKAP4, CLCN3, CLDN12, CLDN3, CLIC4, CLIP4, CLK1, CLK2, CLOCK, CLSTN1,
CLTC, CLUH, CMC4, CMPK1, CMTM4, CMTR2, CNEP1R1, CNN2, CNN3, CNNM2, CNOT1, CNOT11, CNOT6L, CNOT7, CNR1, CNTNAP2, COA6, COA7, COBLL1, COG3, COL18A1, COL7A1, COPZ1, CORO2B, COX15,
COX8A, CPD, CPEB2, CPEB3, CPEB4, CPT1A, CREB1, CREB3L2, CREBRF, CREG2, CRKL, CRLF3, CRMP1, CROT, CRY2, CRYZ, CSF1, CSF3, CSNK1A1, CSNK1D, CSNK1G1, CSRP2, CSTF2, CTDSP2, CTDSPL,
CTH, CTNNB1, CTNNBIP1, CTNND1, CTR9, CTSH, CTSL, CTTN, CTTNBP2, CTU1, CUL4B, CX3CL1, CXADR, CXCL12, CXCL16, CXCL2, CYB561, CYB561A3, CYLD, CYP1B1, CYP20A1, CYRIB, DAAM1, DAG1, DAGLA,
DAP, DAP3, DCAF10, DCAF12, DCAF16, DCAF7, DCBLD1, DCK, DCLRE1B, DCP1A, DCP2, DCPH1, DCTN4, DCUN1D4, DDAH1, DDI2, DDT, DDX17, DDX3X, DDX3Y, DDX54, DDX6, DELE1, DENND11, DENND2C,
DENND5B, DEPDC1B, DEPP1, DERL1, DES, DET1, DGCR2, DGCR8, DGKE, DGUOK, DIABLO, DICER1, DIDO1, DIPK1A, DIS3, DIXDC1, DKK1, DLD, DLG2, DLG3, DLL4, DMXL2, DNAAF5, DNAAF9, DNAJB5,
DNAJB6, DNAJB9, DNAJC12, DNAJC13, DNAJC16, DNAJC5, DNAJC6, DNAJC7, DNM1, DNM1L, DNM3, DNMBP, DOCK1, DOHH, DOT1L, DPH1, DPY19L3, DPY19L4, DPYSL2, DPYSL3, DSP, DST, DTX3L, DUSP16, DUSP18,
DUSP2, DUSP22, DUSP5, DVL2, DYNC2LI1, DYNLT1, DYRK1A, DYRK2, DZIP1L, E2F3, E2F7, ECE1, ECT2, EDA, EDARADD, EDEM1, EDEM3, EDIL3, EDRF1, EEF1A1, EEIG1, EEIG2, EFCAB14, EFHD2, EFNA3,
EFR3A, EGFL7, EGFR, EGR1, EGR3, EHD1, EHF, EI24, EID1, EIF1AY, EIF2AK2, EIF2AK4, EIF2B1, EIF2B4, EIF2S2, EIF2S3, EIF4EBP2, EIF5, ELAPOR1, ELAVL1, ELAVL2, ELF4, ELFN2, ELL2, ELMO1,
ELN, ELOVL1, ELP6, EMC8, EML1, EMP1, EMSY, EN2, ENAH, ENC1, ENG, ENO2, ENPP4, ENSA, ENTPD6, ENTPD7, ENTR1, ENTREP3, EP300, EPAS1, EPB41, EPB41L2, EPB41L5, EPDR1, EPHA2,
EPHA4, EPHB2, EPS15, EPS8, ERBB3, ERC1, ERG, ERG28, ERLIN2, ERMP1, ERO1A, ERP29, ESPNL, ESYT1, ESYT2, ETAA1, ETF1, ETNK1, ETS1, EVL, EXOC2, EXOC5, EXOC8, EXOSC2, EXPH5,
EXTL3, EZH2, F11R, F3, FAAP100, FADD, FADS2, FAM107A, FAM107B, FAM117B, FAM120A, FAM168A, FAM168B, FAM169A, FAM171A1, FAM193B, FAM199X, FAM20B, FAM217B, FAM219A, FAM219B, FAM222A, FAM222B, FAM234A, FAM234B,
FAM47E-STBD1, FAM53C, FAM76B, FAM78A, FAM8A1, FASN, FASTKD5, FAT4, FBLN2, FBN2, FBXL16, FBXO10, FBXO17, FBXO25, FBXO28, FBXO3, FBXO30, FBXO31, FBXO33, FBXO34, FBXO46, FBXW7, FBXW8, FEM1B, FEM1C,
FEZ2, FGD4, FGD6, FGF13, FGF2, FGFBP3, FHIP2A, FHL1, FIGN, FIGNL2, FITM2, FIZ1, FJX1, FLRT2, FLRT3, FMN1, FMNL3, FN1, FNBP1, FNDC3A, FOSB, FOSL1, FOSL2, FOXJ3, FOXK1,
FOXK2, FOXN2, FOXO3, FOXP2, FOXP4, FRMD6, FRS2, FRYL, FSCN1, FSTL1, FSTL3, FTO, FUBP3, FUT9, FXYD6, FYN, FZD3, FZD4, FZD5, G3BP2, G6PC3, GAB1, GALNT1, GALNT2, GALNT3,
GALNT5, GALNT7, GANAB, GAPVD1, GAREM1, GARRE1, GAS6, GATA2, GATA3, GATA6, GATAD1, GATAD2A, GATD1, GCA, GCC2, GCNT2, GDA, GDAP1, GET4, GFOD1, GFPT1, GFPT2, GGA3, GGCT, GGNBP2,
GIGYF1, GIGYF2, GINS3, GIPC1, GJC1, GK5, GLCCI1, GLCE, GLOD4, GLTP, GM2A, GMFB, GMPS, GNAI2, GNAS, GNB1, GNE, GNG12, GNG13, GNG4, GNPNAT1, GNS, GOLGA4, GOLGA8A, GOLGA8B,
GOLGB1, GOLM1, GOLT1B, GOT2, GPAM, GPBP1L1, GPC4, GPD1L, GPD2, GPI, GPR107, GPR157, GPSM2, GPT2, GPX7, GRB10, GRB2, GRIN2A, GRIN2D, GRIN3A, GRIP1, GRK3, GRPEL1, GRPEL2, GRSF1,
GSE1, GSK3B, GSPT1, GTF2A1, GTF2E1, GTF2F1, GTF2H5, GTF3C2, GTF3C4, GTF3C5, GTPBP10, GUCY1A1, GUF1, GXYLT1, GXYLT2, GYS1, GZF1, H2AZ1, H3-3B, HACE1, HAS2, HAT1, HBEGF, HCFC1, HCLS1,
HDHD2, HEATR5A, HECA, HECW2, HEG1, HELLS, HGS, HGSNAT, HHIP, HIC1, HIC2, HIF1AN, HINT3, HIP1, HIPK1, HIPK2, HIVEP2, HMBOX1, HMCN1, HMGB3, HMGCR, HMGCS1, HMGN1, HMGXB4, HNRNPA1,
HNRNPA2B1, HNRNPC, HNRNPF, HNRNPUL2-BSCL2, HOOK1, HOXA10, HOXA13, HOXA5, HOXB8, HOXC11, HOXC6, HOXD13, HPS5, HS6ST3, HSDL1, HSP90AA1, HSPD1, HSPH1, HYCC2, HYOU1, IBA57, ID2, ID3, ID4, IDS,
IER5, IFITM10, IFNAR1, IFNAR2, IFNLR1, IGF2BP1, IGF2BP3, IGSF3, IKZF2, IKZF5, IL16, IL1RAP, IL24, IL6ST, ILF3, IMPA2, INA, INAVA, INIP, INO80D, INPPL1, INSIG1, INSIG2, IP6K2, IPMK,
IPO8, IPPK, IQCE, IQSEC1, IREB2, IRF2BP2, IRF4, IRX3, ISL1, ITCH, ITGA2, ITGA3, ITGA5, ITGA8, ITSN2, IVNS1ABP, JADE1, JAG1, JAM3, JCAD, JMJD1C, JMJD8, JOSD1, JPT1, JPT2,
JRKL, KANK2, KANSL3, KARS1, KAT14, KATNAL1, KATNBL1, KBTBD8, KCND2, KCNK1, KCTD10, KCTD12, KCTD2, KCTD20, KCTD21, KDM1A, KDM2A, KDM3A, KDM3B, KDM4B, KDM5A, KDM5C, KDM6A, KDM6B, KHSRP,
KIAA0040, KIAA0232, KIAA0319L, KIAA0513, KIAA1549L, KIAA1958, KIDINS220, KIF1A, KIF1B, KIF21A, KIF2A, KIF3A, KIF3B, KITLG, KLC1, KLF2, KLF3, KLF6, KLHDC10, KLHDC3, KLHL12, KLHL21, KLHL31, KLHL42, KMT2A,
KMT2C, KMT2E, KMT5A, KMT5B, KMT5C, KPNA1, KPNA3, KPNA4, KPNA5, KPNA6, KPNB1, KRAS, KRR1, KSR1, L3MBTL2, LAMB1, LAMTOR4, LAPTM4B, LAPTM5, LARP1, LARP4, LARP4B, LASP1, LATS2, LBR,
LCOR, LDHA, LDLR, LETMD1, LFNG, LGALSL, LGR4, LIFR, LIMA1, LIMCH1, LIMK1, LIMK2, LIN28B, LIN54, LIN7A, LIN7C, LIN9, LIPA, LITAF, LMAN2L, LMLN, LMNA, LMNB1, LMNB2, LONP2,
LONRF1, LONRF2, LOX, LPCAT1, LPCAT2, LPGAT1, LPIN2, LPL, LPP, LRATD2, LRBA, LRPPRC, LRRC1, LRRC14, LRRC58, LRRC7, LSM12, LUC7L3, LUZP1, LY75, LYPD3, LYSMD3, LZTS3, M6PR, MACC1,
MACIR, MAD2L1, MAD2L1BP, MADD, MAF1, MAFF, MAFG, MAFK, MAGI1, MAGI3, MAGT1, MAIP1, MAL2, MAML2, MAN1A1, MAN2A1, MAN2A2, MAP1B, MAP2, MAP2K1, MAP2K4, MAP3K2, MAP3K20, MAP3K7, MAP3K8,
MAP3K9, MAP4K3, MAP4K5, MAPK1, MAPK14, MAPK6, MAPKBP1, MARCHF1, MARCHF3, MARCHF6, MARCHF7, MARCKS, MARCKSL1, MATCAP2, MAVS, MAZ, MBD2, MBD6, MBIP, MBP, MBTD1, MBTPS1, MCL1, MDN1, MEAF6,
MEAK7, MED12L, MED13, MED13L, MED14, MED15, MED23, MED28, MEF2C, MEGF9, MEIS2, MEPCE, MESD, MESP1, MET, METAP1, METAP2, METTL16, MEX3A, MEX3B, MFHAS1, MFN1, MFN2, MIA3, MICAL2,
MICU3, MID1, MIDEAS, MIDN, MIER2, MIER3, MIGA1, MINDY2, MIS12, MKI67, MKLN1, MKNK2, MKRN3, MLPH, MLXIP, MMAB, MMD, MME, MMGT1, MMP16, MMP3, MMS22L, MMUT, MN1, MOAP1,
MOB1B, MOCS3, MORC3, MOSMO, MPHOSPH9, MPRIP, MPZL3, MRAS, MREG, MRFAP1L1, MRPL14, MRPL28, MRPL3, MRPL30, MRPL42, MRPL43, MRPL49, MRPS16, MRRF, MRS2, MRTO4, MSI2, MSL1, MSL2, MSN,
MSRB3, MTAP, MTARC1, MTCL1, MTCL2, MTERF4, MTG2, MTHFD2, MTMR4, MTMR7, MTPN, MTRR, MTSS1, MTSS2, MTURN, MTUS1, MUCL1, MVB12B, MXD1, MXRA7, MYCBP2, MYH9, MYLIP, MYO6, MYO9A,
MYSM1, N4BP1, NAA20, NAA50, NABP1, NADK, NADK2, NAP1L2, NAP1L3, NAP1L4, NAP1L5, NAPB, NAV1, NAV2, NCAM1, NCAPG2, NCBP2, NCKAP1, NCOA1, NCOA2, NCOA3, NCOA5, NCOA6, NCOA7, NDC1,
NDFIP1, NDFIP2, NDRG1, NDUFA10, NDUFA5, NDUFS7, NEBL, NECAB1, NECAP1, NECTIN2, NEDD4, NEK6, NEK7, NEMP1, NEO1, NET1, NEU3, NEURL1B, NEURL4, NF1, NFAT5, NFE2L1, NFE2L2, NFIA, NFIB,
NFIL3, NFKBIA, NFKBID, NFX1, NFYB, NGRN, NHLRC3, NIN, NIP7, NIPA1, NIPA2, NIPAL3, NIPSNAP2, NKIRAS1, NKTR, NKX2-4, NKX3-1, NLGN4Y, NLK, NLN, NME1, NOB1, NOLC1, NOP10, NOTCH2,
NOVA1, NOVA2, NPAS2, NPAS3, NPC1, NPEPPS, NPLOC4, NPM1, NPTN, NPTX1, NR1D2, NR2C2, NR2C2AP, NR2F1, NR2F2, NR2F6, NR3C1, NR5A2, NR6A1, NRARP, NRAS, NRBF2, NRBP1, NRCAM, NREP,
NRP2, NRXN1, NRXN3, NSA2, NSD1, NSD2, NTHL1, NTN1, NTRK2, NUAK1, NUAK2, NUCKS1, NUDCD1, NUDT16, NUDT21, NUFIP2, NUMB, NUP153, NUP155, NUP210, NUP43, NUP50, NUP58, NUS1, NXT2,
OAF, OAS2, OGA, OGG1, OGT, OLA1, OLFM3, OLR1, ONECUT2, OPA3, ORC5, ORMDL1, ORMDL3, OS9, OSBP, OSBPL11, OSBPL2, OSBPL3, OSBPL8, OSTM1, OTUB1, OTUD3, OTUD4, OTULIN, OVCA2,
OVGP1, OXSR1, P2RX5-TAX1BP3, PA2G4, PAFAH1B1, PAFAH2, PAH, PAIP2, PAK1, PAK2, PALS1, PAN3, PANK1, PAPOLA, PAPPA, PAQR4, PAQR5, PARD6B, PARM1, PARP14, PATZ1, PAX9, PBRM1, PBX1, PBXIP1,
PCBD1, PCDH1, PCDH18, PCDH7, PCGF2, PCMTD2, PCNX1, PCP4, PCSK2, PCSK6, PDE3A, PDE3B, PDE4D, PDE7B, PDE8A, PDE8B, PDGFRA, PDGFRB, PDHX, PDIA5, PDK4, PDLIM5, PDPK1, PDPN, PDPR,
PDS5A, PDS5B, PDXK, PEA15, PEAR1, PEBP1, PEDS1-UBE2V1, PEG10, PER2, PET117, PEX19, PEX5, PEX5L, PFAS, PFKL, PFKM, PGAP1, PGBD5, PGM1, PGM2L1, PGR, PHACTR2, PHB1, PHF13, PHF19,
PHF3, PHLDA1, PHLPP2, PHYHIPL, PID1, PIERCE1, PIGK, PIK3C2B, PIK3CA, PIK3IP1, PIK3R1, PIK3R3, PIKFYVE, PIP4K2B, PIP5K1A, PIP5K1C, PISD, PITHD1, PITPNA, PJA2, PKIA, PKN2, PKP4, PLA2G15, PLA2G4F,
PLA2R1, PLAGL2, PLAU, PLCH1, PLCL1, PLCL2, PLCXD3, PLEK, PLEKHG3, PLEKHG6, PLEKHH1, PLEKHJ1, PLK2, PLPP2, PLPP3, PLPPR4, PLXNA2, PLXNB2, PLXND1, PMAIP1, PMEPA1, PNISR, PNKD, PNMA6A, PNPLA6,
PNPO, PNRC2, PODXL, POFUT1, POGK, POLE3, POLR1A, POLR1D, POLR2J, POLR3A, POLR3D, POLR3E, PON2, POPDC1, POU2F1, POU3F2, PPA1, PPARG, PPARGC1A, PPARGC1B, PPAT, PPFIA1, PPFIBP1, PPIF, PPIL2,
PPIL4, PPIP5K2, PPM1A, PPM1E, PPM1G, PPM1K, PPME1, PPP1CA, PPP1CB, PPP1CC, PPP1R12A, PPP1R2, PPP1R3B, PPP2R2B, PPP2R5C, PPP3R1, PPP4C, PPP4R1, PPP4R2, PPP6C, PPP6R3, PRAF2, PRAG1, PRDM2, PRDM4,
PRDX6, PREX1, PRKAA2, PRKAB1, PRKAR1A, PRKCA, PRKCB, PRKCD, PRKCH, PRKCSH, PRKD3, PRKDC, PRKX, PRLR, PRMT2IP, PRMT9, PRPF19, PRPF38A, PRPF38B, PRPF4, PRPF40A, PRR11, PRR14L, PRR16, PRRC2C,
PRTG, PRX, PSAP, PSD3, PSEN1, PSMD11, PSME1, PSME3, PSPC1, PSRC1, PTAR1, PTBP3, PTCD3, PTCH1, PTGER4, PTGFRN, PTPA, PTPN3, PTPRJ, PTPRT, PTTG1IP, PURA, PURB, PUS7L, PWWP2B,
PWWP3A, PXDN, PXK, PXN, PXYLP1, PYCR2, QARS1, QKI, QPRT, QTRT2, RAB10, RAB14, RAB15, RAB1B, RAB21, RAB22A, RAB23, RAB27A, RAB39B, RAB3B, RAB3D, RAB3GAP1, RAB3IP, RAB5A, RAB5B,
RAB6B, RABGAP1, RAC1, RAD1, RAE1, RAI14, RALGAPA2, RALYL, RAN, RANBP2, RAP1B, RAP2A, RAP2B, RAP2C, RAPGEF2, RAPGEF5, RAPH1, RARG, RARS1, RASA2, RASAL2, RASL10B, RASSF3, RASSF5, RASSF8,
RAVER2, RBBP5, RBFOX1, RBM12, RBM12B, RBM23, RBM38, RBM7, RBMX, RBPMS2, RC3H1, RC3H2, RCAN1, RCAN2, RCBTB1, RCC2, RDH14, RDX, RELN, RESF1, REV3L, RFC1, RFC3, RFTN1, RFX3,
RFXAP, RGMB, RGS16, RGS2, RGS5, RHOBTB1, RIC3, RIMOC1, RIMS3, RIMS4, RIOK1, RIT1, RMI2, RMND5A, RMND5B, RNASE1, RND3, RNF103, RNF111, RNF139, RNF141, RNF144A, RNF146, RNF213, RNF215,
RNF24, RNF38, RNF40, RNF41, RNF44, RNMT, RNPEP, RO60, ROCK2, ROR1, RORA, RPA2, RPIA, RPL13, RPL19, RPL28, RPN1, RPN2, RPRD1B, RPRD2, RPS6KA2, RPS6KA4, RPS6KB1, RPS6KB2, RPS6KC1,
RPTOR, RRAGD, RRAS2, RREB1, RRM2, RRP15, RRP36, RSBN1L, RSF1, RTF1, RTKN2, RUFY3, RUNX1, RUNX1T1, RXRA, RYBP, RYK, S100A16, S100PBP, S1PR1, S1PR2, SACS, SAMD10, SAMD8, SAPCD2,
SARAF, SATB1, SATB2, SAV1, SBF2, SBK1, SCAF11, SCAF8, SCAMP3, SCARB1, SCARB2, SCD, SCD5, SCG5, SCN1A, SCRN1, SDC2, SDC3, SDR39U1, SEC11A, SEC14L1, SEC16A, SEC22A, SEC22C, SEC23IP,
SEC24A, SEC61A1, SEC62, SECISBP2, SECISBP2L, SEH1L, SEL1L, SELENOI, SELENON, SELENOS, SEMA3B, SEMA4C, SEMA6A, SEMA6D, SEMA7A, SEPTIN10, SEPTIN11, SERBP1, SERINC3, SERP1, SERPINH1, SERTAD2, SERTAD3, SERTAD4, SESN2,
SESN3, SETD1B, SETD4, SETD5, SETD7, SETX, SFRP1, SFXN1, SFXN2, SFXN4, SGPL1, SGPP1, SGTA, SH3BP2, SH3BP5, SH3GL3, SH3KBP1, SH3PXD2A, SH3PXD2B, SHANK2, SHANK3, SHB, SHC1, SHE, SHISA5,
SHISAL1, SHQ1, SIK1, SIKE1, SIPA1L3, SIRPA, SIRT1, SIX1, SIX2, SKA2, SKIL, SLC11A2, SLC15A4, SLC16A1, SLC16A14, SLC16A9, SLC18B1, SLC19A1, SLC1A2, SLC1A3, SLC1A5, SLC22A23, SLC23A2, SLC25A11, SLC25A22,
SLC25A25, SLC29A4, SLC30A1, SLC30A10, SLC30A8, SLC31A1, SLC31A2, SLC35A5, SLC35B4, SLC35E3, SLC35F1, SLC35F2, SLC35F5, SLC35F6, SLC36A1, SLC36A4, SLC37A3, SLC38A7, SLC39A11, SLC39A13, SLC46A3, SLC4A10, SLC4A7, SLC5A3, SLC67A2,
SLC6A15, SLC6A6, SLC6A8, SLC7A1, SLC7A11, SLC7A2, SLC7A5, SLC9A1, SLC9A6, SLC9A7, SLFN5, SLIT1, SLIT2, SLITRK5, SLITRK6, SLK, SLX9, SMAD1, SMAD2, SMAD5, SMAD9, SMARCAD1, SMARCD1, SMC1A, SMC5,
SMCHD1, SMG1, SMG7, SMG9, SMIM13, SMIM14, SMIM8, SMPD4, SMURF1, SMURF2, SNAP23, SNAP25, SNAP29, SNAPIN, SNCG, SNN, SNRK, SNRNP27, SNRPC, SNTA1, SNU13, SNUPN, SNX11, SNX12, SNX14,
SNX25, SNX27, SNX30, SNX33, SOAT1, SOCS6, SORBS2, SORL1, SOS1, SOWAHA, SOWAHC, SOX11, SOX4, SP1, SP6, SPARCL1, SPATA13, SPATA2, SPATA2L, SPCS1, SPEN, SPICE1, SPIDR, SPIN4, SPR,
SPRING1, SPRY2, SPRY4, SPRYD3, SPTLC2, SPTY2D1, SREBF2, SRGAP3, SRL, SRP14, SRP68, SRP72, SRP9, SRPK2, SRRM2, SRSF1, SRSF3, SRSF6, SRSF9, SS18, SSH1, SSH2, SSR3, SSRP1, SSX2IP,
ST3GAL2, ST3GAL5, ST3GAL6, ST6GALNAC3, ST8SIA3, STARD7, STAT1, STBD1, STC1, STEAP2, STIMATE, STK10, STK24, STK35, STK39, STK4, STMN1, STMN2, STOM, STRADA, STRBP, STRN, STRN3, STX2, STX6,
STYK1, STYX, SUB1, SUCO, SUDS3, SUGP2, SULF2, SULT4A1, SUMO1, SUMO2, SUMO3, SUN1, SUPT16H, SURF4, SUSD1, SUSD6, SUV39H1, SUZ12, SV2A, SV2B, SWAP70, SYDE1, SYN2, SYNJ1, SYNJ2BP,
SYNM, SYNPO, SYNRG, SYP, SYS1, SYT1, SYT4, SZRD1, TAB2, TAF1, TAF2, TAF7, TAF8, TAOK1, TARDBP, TATDN3, TAX1BP3, TBC1D16, TBC1D24, TBC1D2B, TBC1D4, TBC1D9B, TBK1, TBKBP1, TBL1X,
TBL1XR1, TBL2, TBP, TBR1, TCEA1, TCF3, TCF4, TCIM, TDRP, TEAD1, TEAD2, TENT5A, TERF2IP, TET1, TET3, TEX2, TEX261, TF, TFAM, TFPI, TFRC, TGFBR1, TGFBR2, TGFBR3, TGIF2,
TGM2, TGOLN2, THAP1, THBS1, THBS2, THOC5, THRB, THSD4, THUMPD1, THY1, TIAL1, TICRR, TIE1, TIFA, TIMCC, TIMM10, TIMM10B, TIMP1, TIPARP, TIRAP, TLCD4, TLE3, TLE4, TLK2, TLNRD1,
TLR7, TM2D3, TM4SF1, TMA7, TMBIM6, TMC7, TMCC1, TMED10, TMED5, TMED7, TMEM11, TMEM121B, TMEM123, TMEM126B, TMEM164, TMEM167A, TMEM170A, TMEM170B, TMEM181, TMEM184B, TMEM218, TMEM245, TMEM248, TMEM250, TMEM254,
TMEM39A, TMEM41B, TMEM43, TMEM50A, TMEM59, TMEM65, TMEM68, TMEM87A, TMEM9B, TMF1, TMOD2, TMSB10, TMT1A, TMTC3, TMTC4, TMUB1, TMX1, TMX2, TMX3, TMX4, TNFAIP3, TNIP2, TNKS2, TNPO1, TNRC18,
TNRC6A, TNRC6B, TNRC6C, TNS3, TOB1, TOB2, TOMM5, TOMM6, TOP1, TOPBP1, TOR1A, TOR2A, TOR3A, TP53BP1, TP53I11, TP53I13, TP53INP1, TPM3, TPP1, TPR, TPT1, TRAK1, TRAM2, TRAPPC10, TRAPPC8,
TRERF1, TRIB1, TRIM2, TRIM23, TRIM3, TRIM37, TRIM44, TRIM59, TRIM71, TRMT61A, TRPS1, TRUB1, TSC22D2, TSLIG3A, TSPAN1, TSPAN6, TSPYL1, TSPYL4, TSPYL5, TSR1, TTC14, TTC3, TTLL7, TTN, TTPAL,
TTYH3, TUBA4A, TUBB2A, TUBGCP3, TULP3, TULP4, TUSC2, TWSG1, TXLNA, TXLNG, TXN2, TXNDC16, TXNDC5, TXNIP, TYK2, TYRO3, TYW3, U2SURP, UAP1, UBAP1, UBE2D1, UBE2G1, UBE2G2, UBE2J1, UBE2K,
UBE2N, UBE2V1, UBE2Z, UBE4A, UBE4B, UBFD1, UBN2, UBR1, UBR3, UBR7, UBXN2A, UBXN2B, UBXN4, UBXN7, UGCG, UHMK1, ULK2, UNC119B, UNC13A, UNC45A, UNC80, UNG, UNKL, UQCC3, URGCP,
URI1, USB1, USF3, USP2, USP22, USP24, USP25, USP31, USP36, USP42, USP45, USP46, USP47, USP6NL, USP9X, UVRAG, UXS1, VAMP3, VANGL1, VAPB, VASH1, VAT1, VAV2, VAV3, VBP1,
VCAN, VDAC3, VEGFC, VGF, VGLL4, VIP, VMA12, VOPP1, VPS13A, VPS13C, VPS18, VPS26A, VPS35, VPS41, VPS4B, VSIG10, VTI1B, WAC, WARS2, WASL, WBP1L, WDCP, WDFY1, WDR1, WDR18,
WDR35, WDR36, WDR37, WDR43, WDR45B, WDR6, WDR82, WDR90, WEE1, WIPI2, WNK1, WNK3, WNT5A, WSB1, WTAP, WWC1, WWC2, XIAP, XPO1, XPO5, XRCC2, XRCC5, XRN1, XXYLT1, YAP1,
YEATS4, YLPM1, YOD1, YPEL3, YWHAB, YWHAG, YWHAQ, YY1AP1, ZBTB10, ZBTB11, ZBTB18, ZBTB2, ZBTB33, ZBTB34, ZBTB38, ZBTB39, ZBTB41, ZBTB43, ZBTB44, ZBTB47, ZC3H14, ZCCHC14, ZCCHC24, ZDBF2, ZDHHC17,
ZDHHC20, ZDHHC23, ZDHHC7, ZDHHC8, ZEB1, ZEB2, ZER1, ZFAND1, ZFAND3, ZFAND5, ZFAND6, ZFHX3, ZFHX4, ZFP36, ZFP36L1, ZFP82, ZFX, ZFYVE1, ZFYVE21, ZHX1, ZIC5, ZKSCAN1, ZKSCAN8, ZMAT3, ZMPSTE24,
ZMYM2, ZMYM4, ZMYND11, ZMYND8, ZNF100, ZNF106, ZNF12, ZNF124, ZNF134, ZNF141, ZNF146, ZNF185, ZNF207, ZNF211, ZNF217, ZNF226, ZNF24, ZNF264, ZNF276, ZNF324, ZNF329, ZNF385A, ZNF436, ZNF440, ZNF443,
ZNF460, ZNF462, ZNF516, ZNF559, ZNF561, ZNF562, ZNF597, ZNF609, ZNF614, ZNF618, ZNF621, ZNF624, ZNF627, ZNF644, ZNF652, ZNF655, ZNF708, ZNF737, ZNF778, ZNF780B, ZNF792, ZNF799, ZNF800, ZNF805, ZNF84,
ZRANB1, ZRANB2, ZSWIM6, ZXDB, ZZZ3
